Organism: Homo sapiens
Source: DGIdb

Targets (4):
- IDH1 (isocitrate dehydrogenase (NADP(+)) 1): DTC
- NFE2L2 (NFE2 like bZIP transcription factor 2): DTC
- SMAD3 (SMAD family member 3): DTC
- TARDBP (TAR DNA binding protein): DTC

Compound: GNF-PF-4325
